Organism: Homo sapiens
Source: Enrichr library BioPlex 2017
Set type: proteins that physically interact with the named protein or belong to its complex
Resource: http://bioplex.hms.harvard.edu/

Genes (17):
RFC2, CHTF8, CD58, EPHA4, IL13RA2, RFC1, RAD17, RFC3, TAF9B, CHTF18, ATAD5, TAF2, TAF12, RFC5, TAF6, DSCC1, RAD1

Gene set: RFC4
